Organism: Danio rerio
Source: Gene Ontology annotations
Aspect: molecular function
Evidence codes: IBA biological aspect of ancestor; ISS sequence or structural similarity

Genes annotated directly (4):
- gtf3c2: enables, IBA
- gtf3c3: enables, IBA
- gtf3c5: enables, IBA
- tbp (TATA box binding protein): enables, ISS

GO term: RNA polymerase III general transcription initiation factor activity
A general transcription initiation factor activity that contributes to transcription start site selection and transcription initiation of genes transcribed by RNA polymerase III. Factors required for RNA polymerase III transcription initiation include TFIIIA, TFIIIB and TFIIIC. RNA polymerase III transcribes genes encoding short RNAs, including tRNAs, 5S rRNA, U6 snRNA, the short ncRNA component of RNases P, the mitochondrial RNA processing (MRP) RNA, the signal recognition particle SRP RNA, and in higher eukaryotes a number of micro and other small RNAs, though there is some variability across species as to whether a given small noncoding RNA is transcribed by RNA polymerase II or RNA polymerase III.
Identifier: GO:0000995
Synonyms: RNA polymerase III general initiation factor activity
Parent terms: is a general transcription initiation factor activity
